Kinase: MOK (MOK protein kinase)
Species: Homo sapiens
Database: KEA3, STRING library
Content: functional partners from STRING

Associated proteins (340):
A1BG-AS1 ADCY8 ADGRA2 AFG2B AIM2 APEX2 APOB ARL13B ARL3 ARPP19 ASF1A ASF1B AURKA AURKB AURKC B9D1 BAG2 BAGE5 BAP1 BBS1 BBS2 BBS7 BBS9 BCAR1 CA9
CACTIN CAMK1 CARD18 CARD6 CARMIL1 CASP5 CAT CC2D2A CC2D2B CCDC80 CCNB1 CCNC CCNK CCNQ CCNT1 CCNT2 CD248 CD80 CDC37 CDC42BPB CDC6 CDC7 CDH4 CDK1 CDK14
CDK15 CDK16 CDK17 CDK18 CDK2 CDK20 CDK3 CDK4 CDK6 CDKL1 CDKL2 CDKL3 CDKL4 CDKL5 CDX2 CEP120 CHEK2 CIITA CILK1 CKM CLK2 CLK3 CLPB COPRS COPS2
CTAG1A CTAG1B CTAGE1 DARS1 DCDC2 DCDC2B DCDC2C DCLK1 DCTN1 DCX DDO DDX43 DDX6 DMP1 DUSP14 DYNC2LI1 DYRK1A EIF5 ENSA FAM135B GAGE1 GCLC GCM1 GCM2 GFRAL
GIN1 GNA11 GNA12 GNA13 GNA14 GNA15 GNAI1 GNAI2 GNAI3 GNAL GNAO1 GNAQ GNAS GNAT1 GNAT2 GNAT3 GNAZ H1-3 HDAC1 HDAC2 HDAC3 HDAC8 HEXIM1 HEXIM2 HMGB1
HORMAD1 HORMAD2 HSP90AA1 HSPA4 HUNK HUWE1 IBSP IFT140 IFT172 IFT20 IFT22 IFT38 IFT43 IFT46 IFT52 IFT54 IFT56 IFT57 IFT70A IFT70B IFT80 IFT81 IFT88 INSR IRAK4
IRF2 JUN KCTD3 KIF17 KIF3B KIF6 KIFAP3 LEO1 LRRC14 MAGEA1 MAGEA12 MAGEA2 MAGEA2B MAGEA3 MAGEA9 MAGED4 MAGED4B MAK MAP2K2 MAPK1 MAPK11 MAPK12 MAPK13 MAPK14 MAPK15
MAPK3 MAPK4 MAPK6 MAPK7 MAU2 MBP MCM2 MCM3 MCM4 MCM5 MCM6 MCM7 MCM8 MCM9 MCMDC2 MEFV METTL3 METTL9 MFSD12 MFSD2A MFSD2B MGAM MIA2 MICU1 MKS1
MLANA MRRF MUCL3 MYC NAA50 NAIP NAT8 NCOR1 NCOR2 NDUFS5 NEDD9 NEK6 NF1 NFKBIB NIM1K NLRC4 NLRC5 NLRP4 NLRP5 NLRP6 NLRP9 NLRX1 NOTO NPHP4 ORC1
ORC2 ORC3 ORC4 ORC5 P2RX7 PAFAH1B1 PANX1 PASD1 PATZ1 PDE6C PEA15 PELI1 PELI2 PELI3 PIK3R6 PKNOX1 PLAAT5 PLD1 PLD2 PMEL PNPO PNPT1 PPIA PPIAL4A PPIAL4D
PPIAL4F PPIAL4G PPIF PRAME PRLH PSMD11 PSTPIP1 PYDC1 RANBP2 RD3 RFX2 RMC1 RNF25 RP1 RP1L1 RPA1 RPA2 RPA3 RPA4 RPGRIP1L RRP12 RSPH3 RUFY4 S100A12 S100P
SCYL1 SCYL3 SDF4 SH2B3 SHKBP1 SIPA1L1 SIRT1 SIRT5 SLC11A1 SLC2A10 SLC2A12 SLC2A13 SLC2A6 SLC2A8 SLC9B1 SLC9B2 SLU7 SMARCA2 SMARCA4 SNRPE SOD2 SPAG17 SPO11 SSX1 SSX2
STK4 STN1 SUGT1 SYCP2L SYNE2 TAB2 TAOK3 TBL1X TBL1XR1 TCF25 TEN1-CDK3 THPO TIRAP TMEM17 TMEM67 TNFSF4 TPBG TRPV1 TRPV4 TSN TSNAX TSSK1B TSSK2 TSSK3 TSSK4
TSSK6 TTF2 TYR UPF2 VPS13B WDR17 WDR18 WDR19 WDR35 WDR38 WDR7 ZFP3 ZNF223 ZNF239 ZNF347
